RAM/MOR signaling
Candida parapsilosis CDC317, Gene Ontology annotations

An intracellular signaling cascade that starts with the activation of S. cerevisiae Kic1p, which activate Mob2p and Cbk1p. Cbk1p phosphorylates Ace2p, which results in its nuclear translocation, where it regulates transcription of genes involved in polarity and morphogenesis.

Identifier: GO:0062200
Synonyms: morphogenesis Orb6 network; RAM/MOR signaling pathway
Parent terms: is a intracellular signal transduction
Aspect: biological process
Evidence codes: IEA electronic annotation

Genes annotated directly: acts upstream of or within, IEA (4):
- CAS4 (Cas4p)
- CBK1 (serine/threonine protein kinase)
- MOB2 (Mob2p)
- SOG2 (Sog2p)
